Structure: larval VL1 motor neuron
Species: Drosophila melanogaster
Database: Alliance of Genome Resources curated wild-type expression
Description: Motor neuron that innervates ventral longitudinal muscle 1 (muscle 12) of the larva. Muscles referred to as VL1 exist in segments T2 to A8 (Bate, 1993).
Identifier: FBbt:00047469
Synonyms: MN12-Ib
Parent terms: is a type Ib motor neuron; is a larval internal muscle motor neuron

Genes expressed here (1):
- exex (extra-extra): (third instar larval stage, in situ reporter) PMID:27168166
